positive regulation of Rho protein signal transduction
Mus musculus, Gene Ontology annotations

Any process that activates or increases the frequency, rate or extent of Rho protein signal transduction.

Identifier: GO:0035025
Synonyms: up regulation of Rho protein signal transduction; up-regulation of Rho protein signal transduction; upregulation of Rho protein signal transduction
Parent terms: is a regulation of Rho protein signal transduction; is a positive regulation of small GTPase mediated signal transduction
Regulates: positively regulates Rho protein signal transduction
Aspect: biological process
Evidence codes: IBA biological aspect of ancestor; IDA direct assay; IEA electronic annotation; IMP mutant phenotype; ISO sequence orthology; ISS sequence or structural similarity

Genes annotated directly (18):
- Adgrg1 (adhesion G protein-coupled receptor G1): involved in, IMP PMID:21768377
- Col3a1 (collagen, type III, alpha 1): involved in, IDA PMID:21768377
- Erbb2 (erb-b2 receptor tyrosine kinase 2): involved in, IMP (part of semaphorin-plexin signaling pathway) PMID:22019888
- Net1 (neuroepithelial cell transforming gene 1): involved in, IBA
- Akap13 (A kinase anchor protein 13): involved in, ISS; IBA; ISO
- F2r (coagulation factor II thrombin receptor): involved in, IDA PMID:20215560
- Robo1 (roundabout guidance receptor 1): involved in, ISS; ISO
- Rtn4r (reticulon 4 receptor): involved in, ISS; IEA; ISO
- Lpar1 (lysophosphatidic acid receptor 1): acts upstream of or within, IDA PMID:15755723 | involved in, IDA PMID:11040035; IMP PMID:9600933
- Sema4d (sema domain, immunoglobulin domain (Ig), transmembrane domain (TM) and short cytoplasmic domain, (semaphorin) 4D): involved in, IMP (part of semaphorin-plexin signaling pathway) PMID:22019888
- Prag1 (PEAK1 related kinase activating pseudokinase 1): involved in, ISS; ISO; IEA
- Gpr55 (G protein-coupled receptor 55): involved in, ISS; IEA; ISO
- Arhgef3 (Rho guanine nucleotide exchange factor 3): involved in, IBA
- Abra (actin-binding Rho activating protein): involved in, IDA PMID:11983702; IEA; IBA
- Synpo2l (synaptopodin 2-like): involved in, IMP PMID:29206857
- Plxnb1 (plexin B1): involved in, IMP (part of semaphorin-plexin signaling pathway) PMID:22019888
- Lpar2 (lysophosphatidic acid receptor 2): acts upstream of or within, IDA PMID:15755723
- F2rl1 (F2R like trypsin receptor 1): involved in, IDA PMID:20215560; IBA; IEA; ISO

Genes annotated directly: involved in, ISO (4):
Pdgfrb, Ngfr, Mcf2l, Csnk1a1

Genes annotated directly: involved in, IEA; ISO (9):
- Apoa1 (apolipoprotein A-I)
- Arhgef10 (Rho guanine nucleotide exchange factor 10)
- Arhgef15 (Rho guanine nucleotide exchange factor 15)
- Arhgef5 (Rho guanine nucleotide exchange factor 5)
- Arrb1 (arrestin, beta 1)
- F11r (F11 receptor)
- Fermt2 (fermitin family member 2)
- Fxr1 (FMR1 autosomal homolog 1)
- Gpr4 (G protein-coupled receptor 4)
